Organism: Homo sapiens
Source: Orphanet rare diseases and associated genes

Associated genes (2):
- CHST14 (carbohydrate sulfotransferase 14): disease-causing germline mutation(s) (loss of function), PMID:22581468 PMID:20533528
- DSE (dermatan sulfate epimerase): disease-causing germline mutation(s) (loss of function), PMID:23704329

Disease: Musculocontractural Ehlers-Danlos syndrome
A rare systemic disease characterized by congenital multiple contractures, characteristic craniofacial features (like large fontanel, hypertelorism, downslanting palpebral fissures, blue sclerae, ear deformities, high palate) evident at birth or in early infancy, and characteristic cutaneous features like skin hyperextensibility, skin fragility with atrophic scars, easy bruising, and increased palmar wrinkling. Additional features include recurrent/chronic dislocations, chest and spinal deformities, peculiarly shaped fingers, colonic diverticula, pneumothorax, and urogenital and ophthalmological abnormalities, among others. Molecular testing is obligatory to confirm the diagnosis.
Identifier: ORPHA:2953
Parent terms: is a Congenital disorder of glycosylation with cardiac malformation as a major feature; is a Ehlers-Danlos syndrome; is a Distal arthrogryposis; is a Disorder of O-xylosylglycan synthesis; is a Congenital disorder of glycosylation with skin involvement; is a Congenital disorder of glycosylation with neurological involvement; is a Congenital disorder of glycosylation with nephropathy as a major feature
